Organism: Homo sapiens
Source: DrugCentral

Targets (19):
- ERBB2 (erb-b2 receptor tyrosine kinase 2): inhibitor; mechanism of action; pKd 8.15; kinase
- RIPK2 (receptor interacting serine/threonine kinase 2): pKd 5.44; kinase
- PIK3C2G (phosphatidylinositol-4-phosphate 3-kinase catalytic subunit type 2 gamma): pKd 5.12; kinase
- MAP2K5 (mitogen-activated protein kinase kinase 5): pKd 5.96; kinase
- ABCG2 (ATP binding cassette subfamily G member 2 (JR blood group)): transporter
- EGFR (epidermal growth factor receptor): inhibitor; mechanism of action; pKd 9.04; kinase
- ERBB3 (erb-b2 receptor tyrosine kinase 3): pKd 5.26; kinase
- SLCO1B1 (solute carrier organic anion transporter family member 1B1): transporter
- PIK3C2B (phosphatidylinositol-4-phosphate 3-kinase catalytic subunit type 2 beta): pKd 6.17; kinase
- ABCB1 (ATP binding cassette subfamily B member 1): transporter
- STK10 (serine/threonine kinase 10): pKd 5.59; kinase
- SLK (STE20 like kinase): pKd 5.48; kinase
- PDGFRB (platelet derived growth factor receptor beta): pIC50 5.07; kinase
- ERBB4 (erb-b2 receptor tyrosine kinase 4): pKd 7.27; kinase
- ABL1 (ABL proto-oncogene 1, non-receptor tyrosine kinase): pIC50 4.64; kinase
- INSR (insulin receptor): agonist; pIC50 4.77; kinase
- CDK2 (cyclin dependent kinase 2): pIC50 4.96; kinase
- PI4KB (phosphatidylinositol 4-kinase beta): pKd 6.03; kinase
- MAP2K7 (mitogen-activated protein kinase kinase 7): pKd 5.36; kinase

Compound: lapatinib
